Organism: Drosophila melanogaster
Source: Alliance of Genome Resources disease annotations
Evidence codes: IEA electronic annotation

Associated genes (1):
- GatA (Glutamyl-tRNA amidotransferase, subunit A): implicated via orthology, IEA based on QRSL1 (Hsa)

Disease: combined oxidative phosphorylation deficiency 40
A combined oxidative phosphorylation deficiency that has material basis in homozygous or compound heterozygous mutation in the QRSL1 gene on chromosome 6q21.
Identifier: DOID:0112117
Synonyms: COXPD40; QRSL1-related COXPD; QRSL1-RELATED DISORDER
Parent terms: is a autosomal recessive disease; is a combined oxidative phosphorylation deficiency
